Set: PMC9241676-spectrum.02595-21-s006.xls-FOSTER TOLERANT MACROPHAGE UP-Table S7 List Of Core Enrichment Genes
Species: Homo sapiens
Database: Enrichr library Rummagene signatures
Study: PMC9241676
Set type: gene sets mined from supplementary tables of open-access papers
Resource: https://rummagene.com/

Labelled up (44):
- SLC7A11 (solute carrier family 7 member 11)
- HP (haptoglobin)
- MCOLN2 (mucolipin TRP cation channel 2)
- CLMP (CXADR like cell adhesion molecule)
- BST1 (bone marrow stromal cell antigen 1)
- SLC7A2 (solute carrier family 7 member 2)
- SGK1 (serum/glucocorticoid regulated kinase 1)
- MARCO (macrophage receptor with collagenous structure)
- PLPP3 (phospholipid phosphatase 3)
- CP (ceruloplasmin)
- MET (MET proto-oncogene, receptor tyrosine kinase)
- SLX4IP (SLX4 interacting protein)
- ZDHHC2 (zDHHC palmitoyltransferase 2)
- CXADR (CXADR cell adhesion molecule)
- RASGRP1 (RAS guanyl releasing protein 1)
- PTGES (prostaglandin E synthase)
- SLC31A2 (solute carrier family 31 member 2)
- CLEC4E (C-type lectin domain family 4 member E)
- ID2 (inhibitor of DNA binding 2)
- CFAP210 (cilia and flagella associated protein 210)
- HPR (haptoglobin-related protein)
- FPR1 (formyl peptide receptor 1)
- IGSF6 (immunoglobulin superfamily member 6)
- LMO4 (LIM domain only 4)
- PLPP1 (phospholipid phosphatase 1)
- ACSL1 (acyl-CoA synthetase long chain family member 1)
- SLC31A1 (solute carrier family 31 member 1)
- PRDX5 (peroxiredoxin 5)
- SLC25A37 (solute carrier family 25 member 37)
- THBS1 (thrombospondin 1)
- SLC16A3 (solute carrier family 16 member 3)
- ASS1 (argininosuccinate synthase 1)
- MREG (melanoregulin)
- HILPDA (hypoxia inducible lipid droplet associated)
- F10 (coagulation factor X)
- CDC42EP2 (CDC42 effector protein 2)
- JAG1 (jagged canonical Notch ligand 1)
- DCBLD2 (discoidin, CUB and LCCL domain containing 2)
- LOX (lysyl oxidase)
- RBPMS (RNA binding protein, mRNA processing factor)
- CD200 (CD200 molecule)
- IL1RN (interleukin 1 receptor antagonist)
- SMAD7 (SMAD family member 7)
- NAIP (NLR family apoptosis inhibitory protein)
